Organism: Homo sapiens
Source: DisGeNET, curated associations
Class: Neoplastic Process

Associated genes (41):
- CDKN2A (cyclin dependent kinase inhibitor 2A): score 0.60; CTD; 1 papers
- BAP1 (BRCA1 associated deubiquitinase 1): score 0.60; CGI, CTD; 4 papers
- MSLN (mesothelin): score 0.60; CTD; 3 papers
- EGFR (epidermal growth factor receptor): score 0.40; CTD; 1 papers
- NF2 (NF2, moesin-ezrin-radixin like (MERLIN) tumor suppressor): score 0.40; CTD; 6 papers
- SPP1 (secreted phosphoprotein 1): score 0.38; CTD; 2 papers
- FGF2 (fibroblast growth factor 2): score 0.33; CTD; 1 papers
- MUC1 (mucin 1, cell surface associated): score 0.33; CTD; 1 papers
- RASSF1 (Ras association domain family member 1): score 0.33; CTD; 2 papers
- MTOR (mechanistic target of rapamycin kinase): score 0.32; CTD; 1 papers
- GPC3 (glypican 3): score 0.32; CTD; 1 papers
- IFNG (interferon gamma): score 0.32; CTD; 1 papers
- SOD2 (superoxide dismutase 2): score 0.32; CTD; 4 papers
- ITLN1 (intelectin 1): score 0.32; CTD; 1 papers
- CDKN1B (cyclin dependent kinase inhibitor 1B): score 0.31; CTD; 1 papers
- EGR1 (early growth response 1): score 0.31; CTD; 1 papers
- ESR1 (estrogen receptor 1): score 0.31; CTD; 2 papers
- FGF1 (fibroblast growth factor 1): score 0.31; CTD; 1 papers
- FHIT (fragile histidine triad diadenosine triphosphatase): score 0.31; CTD; 2 papers
- GDF10 (growth differentiation factor 10): score 0.31; CTD; 1 papers
- GSTM1 (glutathione S-transferase mu 1): score 0.31; CTD; 1 papers
- PDGFA (platelet derived growth factor subunit A): score 0.31; CTD; 1 papers
- PGR (progesterone receptor): score 0.31; CTD; 1 papers
- MYO18B (myosin XVIIIB): score 0.31; CTD; 1 papers
- APC (APC regulator of Wnt signaling pathway): score 0.30; CTD; 1 papers
- CAT (catalase): score 0.30; CTD; 1 papers
- CDH1 (cadherin 1): score 0.30; CTD; 1 papers
- DIO2 (iodothyronine deiodinase 2): score 0.30; CTD; 1 papers
- GSN (gelsolin): score 0.30; CTD; 1 papers
- NME2 (NME/NM23 nucleoside diphosphate kinase 2): score 0.30; CTD; 1 papers
- SYK (spleen associated tyrosine kinase): score 0.30; CTD; 1 papers
- TXNRD1 (thioredoxin reductase 1): score 0.30; CTD; 1 papers
- XRCC1 (X-ray repair cross complementing 1): score 0.30; CTD; 2 papers
- XRCC3 (X-ray repair cross complementing 3): score 0.30; CTD; 1 papers
- PUF60 (poly(U) binding splicing factor 60): score 0.30; CTD; 1 papers
- JMJD6 (jumonji domain containing 6, arginine demethylase and lysine hydroxylase): score 0.30; CTD; 1 papers
- EID1 (EP300 interacting inhibitor of differentiation 1): score 0.30; CTD; 1 papers
- SLC6A20 (solute carrier family 6 member 20): score 0.30; CTD; 1 papers
- PDGFC (platelet derived growth factor C): score 0.30; CTD; 1 papers
- PPP1R14A (protein phosphatase 1 regulatory inhibitor subunit 14A): score 0.30; CTD; 1 papers
- ZNF667-AS1 (ZNF667 antisense RNA 1): score 0.30; CTD; 1 papers

Disease: Mesothelioma
UMLS: C0025500
